Organism: Danio rerio
Source: Gene Ontology annotations
Aspect: biological process
Evidence codes: ISS sequence or structural similarity

Genes annotated directly (1):
- surf4 (surfeit 4): involved in, ISS

Further genes annotated to more specific terms (13):
apoc1 tmem97 abca12 acsl5 yjefn3 abca1a abca5 lhb zdhhc8b npc1 zgc:174310 nr1h3 fshb

GO term: regulation of lipid transport
Any process that modulates the frequency, rate or extent of the directed movement of lipids into, out of or within a cell, or between cells, by means of some agent such as a transporter or pore.
Identifier: GO:0032368
Parent terms: is a regulation of transport; is a regulation of lipid localization
Regulates: regulates lipid transport
Child terms with annotated genes: negative regulation of lipid transport (1); positive regulation of lipid transport (6); regulation of sterol transport (8); regulation of intracellular lipid transport (2); regulation of fatty acid transport (2); regulation of steroid hormone secretion (2)
